Gene list: PMC5748601 F1
Species: Homo sapiens
Database: Enrichr library PFOCR Pathways 2023
Study: PMC5748601
Set type: genes read from a pathway figure of a published paper
Resource: https://pfocr.wikipathways.org/

Genes (11):
IRAK1 IRAK2 IRAK4 IRF3 LBP MYD88 TBK1 TIRAP TLR4 TRAF3 TRAF6
